# Natural memory B cell, Undefined

Organism: Homo sapiens
Source: CellMarker 2.0
Tissue: Undefined
Condition: normal

Marker genes (4):
- CD40LG (CD40 ligand): company (PMID )
- IgD: company (PMID )
- CD27 (CD27 molecule): company (PMID )
- CD19 (CD19 molecule): company (PMID )

Cell Ontology: CL:0000787
